Natural Killer Cell Blood Human
Homo sapiens, Enrichr library CellMarker 2024

Set type: marker genes of a cell type
Resource: http://bio-bigdata.hrbmu.edu.cn/CellMarker/

Genes (56):
- CD14 (CD14 molecule)
- CD160 (CD160 molecule)
- CD19 (CD19 molecule)
- CD2 (CD2 molecule)
- CD247 (CD247 molecule)
- CD27 (CD27 molecule)
- CD3D (CD3 delta subunit of T-cell receptor complex)
- CD3E (CD3 epsilon subunit of T-cell receptor complex)
- CD4 (CD4 molecule)
- CD40LG (CD40 ligand)
- CD44 (CD44 molecule (IN blood group))
- CD69 (CD69 molecule)
- CD7 (CD7 molecule)
- CD79B (CD79b molecule)
- CD8A (CD8 subunit alpha)
- CD96 (CD96 molecule)
- CXCL10 (C-X-C motif chemokine ligand 10)
- DUSP1 (dual specificity phosphatase 1)
- FCGR3A (Fc gamma receptor IIIa)
- FGFBP2 (fibroblast growth factor binding protein 2)
- FOS (Fos proto-oncogene, AP-1 transcription factor subunit)
- GNLY (granulysin)
- GZMA (granzyme A)
- GZMB (granzyme B)
- GZMK (granzyme K)
- IL10 (interleukin 10)
- IL2RA (interleukin 2 receptor subunit alpha)
- IL2RB (interleukin 2 receptor subunit beta)
- IL7R (interleukin 7 receptor)
- ITGAM (integrin subunit alpha M)
- JUN (Jun proto-oncogene, AP-1 transcription factor subunit)
- KIR3DL1 (killer cell immunoglobulin like receptor, three Ig domains and long cytoplasmic tail 1)
- KIT (KIT proto-oncogene, receptor tyrosine kinase)
- KLRB1 (killer cell lectin like receptor B1)
- KLRC1 (killer cell lectin like receptor C1)
- KLRC2 (killer cell lectin like receptor C2)
- KLRD1 (killer cell lectin like receptor D1)
- KLRF1 (killer cell lectin like receptor F1)
- KLRK1 (killer cell lectin like receptor K1)
- LAG3 (lymphocyte activating 3)
- MKI67 (marker of proliferation Ki-67)
- NCAM1 (neural cell adhesion molecule 1)
- NCR1 (natural cytotoxicity triggering receptor 1)
- NCR2 (natural cytotoxicity triggering receptor 2)
- NCR3 (natural cytotoxicity triggering receptor 3)
- NKG7 (natural killer cell granule protein 7)
- PDCD1 (programmed cell death 1)
- PTPRC (protein tyrosine phosphatase receptor type C)
- SELL (selectin L)
- SPON2 (spondin 2)
- TMIGD2 (transmembrane and immunoglobulin domain containing 2)
- TNF (tumor necrosis factor)
- TNFRSF9 (TNF receptor superfamily member 9)
- XCL1 (X-C motif chemokine ligand 1)
- XCL2 (X-C motif chemokine ligand 2)
- ZNF683 (zinc finger protein 683)
